GO term: damaged DNA binding
Species: Candida tropicalis MYA-3404
Database: Gene Ontology annotations
Description: Binding to damaged DNA.
Identifier: GO:0003684
Parent terms: is a DNA binding
Aspect: molecular function
Evidence codes: IEA electronic annotation

Genes annotated directly: enables, IEA (11):
- CTRG_00333 (uncharacterized protein)
- CTRG_01802 (peptide-N4-(N-acetyl-beta-glucosaminyl)asparagine amidase)
- CTRG_03903 (deoxycytidyl transferase)
- CTRG_05587 (uncharacterized protein)
- FPG1 (Fpg1p)
- OGG1 (8-oxoguanine glycosylase)
- RAD10 (Rad10p)
- RAD14 (Rad14p)
- RAD18 (E3 ubiquitin-protein ligase)
- RAD23 (Rad23p)
- RAD51 (recombinase)
